Organism: Drosophila melanogaster
Source: TFLink, small- and large-scale evidence

Targets (48):
Asator, Cadps, CAH3, CG13016, CG13018, CG15784, CG17778, CG1792, CG32115, CG32176, CG34126, CG34126-RB, CG5131, CG5611, CG7841, CG8079, CG8320, CG8892, Chro, CIA30, Dyrk3, eIF2Bbeta, frc, Fur1, GCS2beta,
Gprk2, IntS11, mRpL41, Mtl, Nup37, Pex11, ph-p, PlexA, plexA-RB, PlexB, PNPase, Polr2F, px, px-RC, Rme-8, Rme-8-RA, RpS27, RpS3A, Ssl1, Ugalt, Vps33B, Wdr24, Z600

Transcription factor: HLH54F
